GW843682X
Homo sapiens, KEA3, KinomeScan library

Content: kinases bound by a drug in KINOMEscan assays

Kinases bound (89):
- AAK1 (AP2 associated kinase 1)
- ABL1 (ABL proto-oncogene 1, non-receptor tyrosine kinase)
- AURKB (aurora kinase B)
- AURKC (aurora kinase C)
- BLK (BLK proto-oncogene, Src family tyrosine kinase)
- BMP2K (BMP2 inducible kinase)
- BRSK1 (BR serine/threonine kinase 1)
- BRSK2 (BR serine/threonine kinase 2)
- CAMKK2 (calcium/calmodulin dependent protein kinase kinase 2)
- CIT (citron rho-interacting serine/threonine kinase)
- CLK1 (CDC like kinase 1)
- CLK2 (CDC like kinase 2)
- CLK4 (CDC like kinase 4)
- CSNK2A1 (casein kinase 2 alpha 1)
- CSNK2A2 (casein kinase 2 alpha 2)
- DAPK1 (death associated protein kinase 1)
- DAPK2 (death associated protein kinase 2)
- DAPK3 (death associated protein kinase 3)
- DCLK1 (doublecortin like kinase 1)
- DYRK2 (dual specificity tyrosine phosphorylation regulated kinase 2)
- EGFR (epidermal growth factor receptor)
- EIF2AK4 (eukaryotic translation initiation factor 2 alpha kinase 4)
- EPHA2 (EPH receptor A2)
- EPHB6 (EPH receptor B6)
- FGFR1 (fibroblast growth factor receptor 1)
- FGFR2 (fibroblast growth factor receptor 2)
- FGFR3 (fibroblast growth factor receptor 3)
- FLT3 (fms related receptor tyrosine kinase 3)
- FLT4 (fms related receptor tyrosine kinase 4)
- FYN (FYN proto-oncogene, Src family tyrosine kinase)
- GAK (cyclin G associated kinase)
- GRK4 (G protein-coupled receptor kinase 4)
- HIPK4 (homeodomain interacting protein kinase 4)
- JAK2 (Janus kinase 2)
- JAK3 (Janus kinase 3)
- KIT (KIT proto-oncogene, receptor tyrosine kinase)
- LATS2 (large tumor suppressor kinase 2)
- LCK (LCK proto-oncogene, Src family tyrosine kinase)
- M4K1
- M4K3
- MAP3K1 (mitogen-activated protein kinase kinase kinase 1)
- MAP3K19 (mitogen-activated protein kinase kinase kinase 19)
- MAP4K5 (mitogen-activated protein kinase kinase kinase kinase 5)
- MAPK15 (mitogen-activated protein kinase 15)
- MARK2 (microtubule affinity regulating kinase 2)
- MERTK (MER proto-oncogene, tyrosine kinase)
- MET (MET proto-oncogene, receptor tyrosine kinase)
- MP2K5
- MYLK (myosin light chain kinase)
- MYLK4 (myosin light chain kinase family member 4)
- NEK2 (NIMA related kinase 2)
- NEK5 (NIMA related kinase 5)
- NEK9 (NIMA related kinase 9)
- NUAK1 (NUAK family kinase 1)
- NUAK2 (NUAK family kinase 2)
- PGFRB
- PI42C
- PIK3CA (phosphatidylinositol-4,5-bisphosphate 3-kinase catalytic subunit alpha)
- PIK3CG (phosphatidylinositol-4,5-bisphosphate 3-kinase catalytic subunit gamma)
- PIP4K2B (phosphatidylinositol-5-phosphate 4-kinase type 2 beta)
- PIP5K1A (phosphatidylinositol-4-phosphate 5-kinase type 1 alpha)
- PIP5K1C (phosphatidylinositol-4-phosphate 5-kinase type 1 gamma)
- PKN2 (protein kinase N2)
- PLK1 (polo like kinase 1)
- PLK2 (polo like kinase 2)
- PLK3 (polo like kinase 3)
- PLK4 (polo like kinase 4)
- PRP4K (pre-mRNA processing factor kinase PRP4K)
- RET (ret proto-oncogene)
- RIOK1 (RIO kinase 1)
- RIOK3 (RIO kinase 3)
- RIPK2 (receptor interacting serine/threonine kinase 2)
- ROCK1 (Rho associated coiled-coil containing protein kinase 1)
- RPS6KA3 (ribosomal protein S6 kinase A3)
- RPS6KA6 (ribosomal protein S6 kinase A6)
- SIK1 (salt inducible kinase 1)
- SIK2 (salt inducible kinase 2)
- SLK (STE20 like kinase)
- SRPK1 (SRSF protein kinase 1)
- SRPK2 (SRSF protein kinase 2)
- SRPK3 (SRSF protein kinase 3)
- STK10 (serine/threonine kinase 10)
- STK11 (serine/threonine kinase 11)
- STK16 (serine/threonine kinase 16)
- STK3 (serine/threonine kinase 3)
- TAOK1 (TAO kinase 1)
- TIE1 (tyrosine kinase with immunoglobulin like and EGF like domains 1)
- TNIK (TRAF2 and NCK interacting kinase)
- TNK1 (tyrosine kinase non receptor 1)
